Organism: Rattus norvegicus
Source: Gene Ontology annotations
Aspect: molecular function
Evidence codes: IBA biological aspect of ancestor; IDA direct assay; IEA electronic annotation; ISO sequence orthology; ISS sequence or structural similarity

Genes annotated directly (16):
- Ankle1 (ankyrin repeat and LEM domain containing 1): enables, IBA; IEA; ISO
- Dffb (DNA fragmentation factor subunit beta): enables, IEA
- Dnase1l3 (deoxyribonuclease 1L3): enables, IDA PMID:9665719
- Dnase2 (deoxyribonuclease 2, lysosomal): enables, IDA PMID:10558878; IEA
- Eme2: contributes to, IEA; ISO
- Ercc4: contributes to, ISO | enables, IEA; ISO
- Ercc4l1 (excision repair cross-complementing rodent repair deficiency, complementation group 4-like 1): enables, IEA
- Exog: enables, IBA
- Mlh1 (mutL homolog 1): contributes to, IBA; ISO
- Mre11 (MRE11 double strand break repair nuclease): enables, IEA; ISS; ISO
- Mus81: contributes to, IEA; ISO | enables, ISO
- Nme1 (NME/NM23 nucleoside diphosphate kinase 1): enables, ISS; ISO
- Pms1 (PMS1 homolog 1, mismatch repair system component): contributes to, IBA; IEA; ISO
- Pms2 (PMS1 homolog 2, mismatch repair system component): contributes to, IBA
- Rps3l1 (ribosomal protein S3 like 1): enables, IEA
- Uchl3 (ubiquitin C-terminal hydrolase L3): enables, ISS

Genes annotated directly: enables, IEA; ISO (5):
Tatdn1, Endog, Spo11, Dnase2b, N4bp2

Genes annotated directly: enables, ISO (4):
Aplf Ercc5 Rps3 Zranb3

Further genes annotated to more specific terms (43):
Dnase1l1, Hmga1, Rad50, Setmar, Apex1, Rad51c, Dclre1c, ENSRNOG00000063954, Xrcc3, Fen1, Polb, Xrcc5, Alkbh1, Neil1, Gen1, Fan1, Aste1, Nthl1, Hmga2, Dnase1l2, Bivm, Slc25a16, Ogg1, Tatdn3, Xrcc4,
Mgme1, Snd1, Neil3, Eme1, Apex2l1, Dna2, Ercc1, Neil2, Ptbp1, Xrcc1, Endov, Slx1b, Dnase1, Xrcc6, Rbbp8, Exo1, Apex2, Rag1

GO term: DNA endonuclease activity
Catalysis of the cleavage of ester linkages within deoxyribonucleic acid by creating internal breaks.
Identifier: GO:0004520
Synonyms: endodeoxyribonuclease activity
Parent terms: is a endonuclease activity; is a DNA nuclease activity
Child terms with annotated genes: single-stranded DNA endonuclease activity (14); DNA-(apurinic or apyrimidinic site) endonuclease activity (19); DNA endonuclease activity, producing 5'-phosphomonoesters (14); DNA endonuclease activity, producing 3'-phosphomonoesters (8); deoxyribonuclease (pyrimidine dimer) activity (1); flap endonuclease activity (9); double-stranded DNA endonuclease activity (1)
